Gene set: IDIOPATHIC DILATED CARDIOMYOPATHY
Species: Homo sapiens
Database: Enrichr library GWAS Catalog 2025
Set type: genes mapped to variants associated with a trait
Resource: https://www.ebi.ac.uk/gwas

Genes (48):
- ALG10B (ALG10 alpha-1,2-glucosyltransferase B)
- ARHGEF3 (Rho guanine nucleotide exchange factor 3)
- ATXN7L3B (ataxin 7 like 3B)
- BAG3 (BAG cochaperone 3)
- BOC (BOC cell adhesion associated, oncogene regulated)
- BOLL (boule RNA binding protein)
- CACNB4 (calcium voltage-gated channel auxiliary subunit beta 4)
- CCDC149 (coiled-coil domain containing 149)
- CCND1 (cyclin D1)
- CDH10 (cadherin 10)
- DNAH17 (dynein axonemal heavy chain 17)
- DSPP (dentin sialophosphoprotein)
- FAM120B (family with sequence similarity 120 member B)
- FAM133B (family with sequence similarity 133 member B)
- FGF12 (fibroblast growth factor 12)
- ICOS (inducible T cell costimulator)
- IFTAP (intraflagellar transport associated protein)
- IL19 (interleukin 19)
- JPH3 (junctophilin 3)
- KCNT2 (potassium sodium-activated channel subfamily T member 2)
- MARS2 (methionyl-tRNA synthetase 2, mitochondrial)
- MGAM (maltase-glucoamylase)
- NEFM (neurofilament medium chain)
- NEIL3 (nei like DNA glycosylase 3)
- NXPH1 (neurexophilin 1)
- OR13A1 (olfactory receptor family 13 subfamily A member 1)
- OR2F2 (olfactory receptor family 2 subfamily F member 2)
- PARD3B (par-3 family cell polarity regulator beta)
- PHACTR1 (phosphatase and actin regulator 1)
- PODXL (podocalyxin like)
- PRDM9 (PR/SET domain 9)
- RALY (RALY heterogeneous nuclear ribonucleoprotein)
- RBM48 (RNA binding motif protein 48)
- RFTN2 (raftlin family member 2)
- SAMD5 (sterile alpha motif domain containing 5)
- SASH1 (SAM and SH3 domain containing 1)
- SHOX2 (SHOX homeobox 2)
- SPARCL1 (SPARC like 1)
- TBX3 (T-box transcription factor 3)
- TCAF1 (TRPM8 channel associated factor 1)
- THSD7A (thrombospondin type 1 domain containing 7A)
- TMEM106B (transmembrane protein 106B)
- TPSD1 (tryptase delta 1)
- UBE2I (ubiquitin conjugating enzyme E2 I)
- VEGFC (vascular endothelial growth factor C)
- VMP1 (vacuole membrane protein 1)
- WWOX (WW domain containing oxidoreductase)
- ZBTB17 (zinc finger and BTB domain containing 17)
